CTNNB1 (catenin beta 1)
Homo sapiens, RegNetwork

Targets (170):
RXRA, PTPRZ1, RUVBL1, GSK3B, NHERF1, CDH3, MITF, CBY1, CDH5, TCF7, FSCN1, CREBBP, DLG5, PTPN6, LEO1, MMP7, PTPN14, CDH16, PRKACG, PSEN2, PKD1, DSC3, FBXW11, PRKACB, RUVBL2,
GLI2, NDRG1, SMAD3, MET, CHGA, EP300, CEBPA, CDH9, CDH8, MAGI1, SMAD7, CHD8, VIM, PTGS2, EGFR, MMP14, FLT1, TCF3, HIF1A, NRCAM, GRIN2D, SOX17, BCL9, LEF1, CTNND2,
TGFBR2, TBL1XR1, NR5A1, FHL2, CD44, PICK1, FER, PYGO1, DVL3, CCND2, USP9X, GNA13, PTPRK, JUN, CSNK1A1L, BIRC5, CHUK, MUC1, CDH7, PSEN1, TGFBR1, CDON, PTPRF, APC2, CSNK2A2,
CTNNB1, PECAM1, SOX1, PKP2, AXIN1, TBL1X, KDR, CTNNA1, STARD7, CCND1, AXIN2, PTPRU, SRC, CDK5R1, ZFYVE9, TRIP10, IGF2BP1, ERBB2, PPARD, PTPN13, CCND3, PTPRJ, TCF7L1, MYC, TCF7L2,
NEURL2, GLIS2, GLCE, RAPGEF2, SPN, PTPN1, TJP1, CSNK2B, TAX1BP3, PIK3R1, CLDN2, FYN, CASP3, CTNNBIP1, CSNK1D, FST, PITX2, CASP8, PTPRB, CTNNA2, CSNK1A1, RB1, PRKACA, BCL9L, CDH2,
BTRC, IKBKB, SMAD2, TFAP2A, PIN1, ESR1, CA9, PPM1A, FOXO4, BCL3, IQGAP1, MAGI2, FOXO1, EZR, SMARCA4, CDK6, CDH11, DVL1, GRIN1, PLK1, AR, PTPRM, GRIK2, PLD1, CTNNA3,
APC, CDH1, CDC73, TBL1Y, TCF4, SMAD4, CDH24, ACP1, ARHGAP32, SALL1, AJAP1, PRKX, NFKB1, NF2, CDH15, CSNK2A1, BOC, NCOA2, HNF1A, IGF1R
